Bone marrow perivascular niche, Blood
Mus musculus, singleCellBase

Subtypes: ECs
Papers: VEGF-C protects the integrity of the bone marrow perivascular niche in Mouse
Tissue: Blood

Markers, PMID 32842144 (3):
- Flt4 (FMS-like tyrosine kinase 4)
- Kdr (kinase insert domain protein receptor)
- Vegfc (vascular endothelial growth factor C)
